# calcium-dependent cysteine-type endopeptidase activity

Organism: Canis lupus familiaris
Source: Gene Ontology annotations
Aspect: molecular function
Evidence codes: IBA biological aspect of ancestor; IEA electronic annotation

Catalysis of the hydrolysis of nonterminal peptide bonds in a polypeptide chain by a mechanism using a cysteine residue at the enzyme active center, and requiring the presence of calcium.

Genes annotated directly: enables, IEA (6):
CAPN14, CAPN3, CAPN8, ADGB, CAPN7, CAPN9

Genes annotated directly: enables, IEA; IBA (8):
CAPN1 CAPN10 CAPN11 CAPN12 CAPN13 CAPN15 CAPN2 CAPN5

Shown not to apply (1):
- CAPN6 (calpain 6): enables, IBA

Identifier: GO:0004198
Parent terms: is a cysteine-type endopeptidase activity
